GO term: importin-alpha family protein binding
Species: Aspergillus nidulans FGSC A4
Database: Gene Ontology annotations
Description: Binding to a member of the importin-alpha family.
Identifier: GO:0061676
Parent terms: is a protein binding
Aspect: molecular function
Evidence codes: IEA electronic annotation

Genes annotated directly (1):
- ANIA_00906 (karyopherin beta): enables, IEA
